microRNA set: positive regulation of T cell proliferation (GO:0042102)
Species: Mus musculus
Database: miEAA, GO Annotations mature

microRNAs (1):
mmu-miR-155-5p
